# body posture amplitude increased WBPhenotype:0002293

Organism: Caenorhabditis elegans
Source: WormEnrichr library Phenotypes WormBase 2018
Set type: genes associated with a phenotype

Genes (78):
- bas-1 (Aromatic-L-amino-acid decarboxylase)
- egl-5 (Homeobox protein egl-5)
- egl-7
- unc-101 (AP-1 complex subunit mu-1-I;MHD domain-containing protein)
- unc-10 (Rab-3-interacting molecule unc-10)
- gpa-9 (Guanine nucleotide-binding protein alpha-9 subunit)
- acr-9 (AcetylCholine Receptor)
- egl-14
- unc-86 (Transcription factor unc-86)
- C15C8.6 (Serpentine Receptor, class Z)
- egl-11
- mod-1 (Serotonin-gated chloride channel mod-1)
- unc-2 (Voltage-dependent calcium channel type A subunit alpha-1)
- acd-2 (DEgenerin Like)
- delm-2 (DEgenerin Linked to Mechanosensation)
- 21ur-13027 (ncRNA)
- tdc-1 (Tyrosine decarboxylase)
- egl-32
- unc-37 (Transcription factor unc-37)
- gpa-7 (Guanine nucleotide-binding protein alpha-7 subunit)
- acr-2 (Acetylcholine receptor subunit beta-type acr-2)
- dop-2 (Dopamine receptor 2)
- nlp-1 (Neuropeptide-like protein 1)
- basl-1 (Aromatic-L-amino-acid decarboxylase)
- vab-7 (Homeobox protein vab-7)
- trp-4 (Ion transport domain-containing protein)
- C15C8.8 (uncharacterized protein)
- rab-3 (Ras-related protein Rab-3)
- ins-25 (INSulin related)
- gpa-15 (Guanine nucleotide-binding protein alpha-15 subunit)
- tyra-3 (G-protein coupled receptors family 1 profile domain-containing protein)
- unc-77 (Sodium leak channel NALCN)
- egl-46 (Transcription factor egl-46)
- T10A3.2 (ncRNA)
- acr-23 (Acetylcholine receptor monepantel-1;Betaine receptor acr-23)
- gpa-5 (Guanine nucleotide-binding protein alpha-5 subunit)
- lon-2 (LONg)
- unc-63 (Acetylcholine receptor subunit alpha-type unc-63)
- unc-4 (Homeobox protein unc-4)
- egl-13 (HMG box domain-containing protein;Transcription factor egl-13)
- unc-108 (Ras-related protein Rab-2)
- egl-21 (Carboxypeptidase E)
- gpa-2 (Guanine nucleotide-binding protein alpha-2 subunit)
- egl-1 (Programmed cell death activator egl-1)
- unc-104 (Kinesin-like protein unc-104)
- egl-2 (Potassium voltage-gated channel protein eag)
- K11G12.9 (ncRNA)
- 21ur-14233 (ncRNA)
- dnc-1 (Dynactin subunit 1;Dynein associated protein domain-containing protein)
- ZK1290.18 (ncRNA)
- gpb-2 (Guanine nucleotide-binding protein subunit beta-2)
- acr-14 (AcetylCholine Receptor)
- C02D4.9 (ncRNA)
- ser-2 (G-protein coupled receptors family 1 profile domain-containing protein;Tyramine receptor Ser-2)
- ets-10 (ETS class transcription factor)
- tph-1 (Biopterin-dependent aromatic amino acid hydroxylase family profile domain-containing protein)
- unc-1 (Band 7 domain-containing protein;Protein unc-1)
- egl-4 (cGMP-dependent protein kinase;cGMP-dependent protein kinase egl-4)
- gpa-8 (Guanine nucleotide-binding protein alpha-8 subunit)
- mec-10 (Degenerin mec-10)
- egl-9 (Hypoxia-inducible factor prolyl hydroxylase)
- egl-10 (Regulator of G-protein signaling egl-10)
- jnk-1 (Stress-activated protein kinase jnk-1)
- sup-9 (Two pore potassium channel protein sup-9)
- egl-50
- cat-2 (Biopterin-dependent aromatic amino acid hydroxylase family profile domain-containing protein;Tyrosine 3-monooxygenase)
- asic-2 (Degenerin-like protein asic-2)
- gpa-14 (Guanine nucleotide-binding protein alpha-14 subunit)
- unc-38 (Acetylcholine receptor subunit alpha-type unc-38)
- unc-115 (Actin-binding lim zn-finger protein limatin involved in axon guidance)
- T10A3.5 (ncRNA)
- unc-122 (Olfactomedin-like domain-containing protein)
- egl-44 (TEA domain-containing protein;Transcription enhancer factor-like protein egl-44)
- daf-7 (Dauer larva development regulatory growth factor daf-7)
- unc-55 (Nuclear hormone receptor unc-55)
- gpa-13 (Guanine nucleotide-binding protein alpha-13 subunit)
- egl-30 (Guanine nucleotide-binding protein subunit alpha)
- unc-3 (Transcription factor unc-3)
